Organism: Homo sapiens
Source: Harmonizome dataset DisGeNET Gene-Disease Associations
Set type: disease
Association: gene-disease associations curated from genetic association studies
Measurement: genetic association by data aggregation from genome-wide association and other genetic association studies

Genes (25):
- FOLH1 (folate hydrolase 1)
- HLA-DPA1 (major histocompatibility complex, class II, DP alpha 1)
- UCHL1 (ubiquitin C-terminal hydrolase L1)
- ITGB2 (integrin subunit beta 2)
- FCGR3B (Fc gamma receptor IIIb)
- ITGAL (integrin subunit alpha L)
- PARP9 (poly(ADP-ribose) polymerase family member 9)
- PMP22 (peripheral myelin protein 22)
- NAT2 (N-acetyltransferase 2)
- HLA-DRB1 (major histocompatibility complex, class II, DR beta 1)
- IL1A (interleukin 1 alpha)
- CTLA4 (cytotoxic T-lymphocyte associated protein 4)
- HLA-DPB1 (major histocompatibility complex, class II, DP beta 1)
- CCR5 (C-C motif chemokine receptor 5)
- BTNL2 (butyrophilin like 2)
- HLA-DRB3 (major histocompatibility complex, class II, DR beta 3)
- TGFB1 (transforming growth factor beta 1)
- GSTT1 (glutathione S-transferase theta 1)
- SLC27A5 (solute carrier family 27 member 5)
- FGF2 (fibroblast growth factor 2)
- FCGR3A (Fc gamma receptor IIIa)
- IL9 (interleukin 9)
- IL9R (interleukin 9 receptor)
- CEL (carboxyl ester lipase)
- TNF (tumor necrosis factor)

Gene set: Chronic Berylliosis
Link: https://www.disgenet.org/browser/0/1/0/C0221052
